Organism: Macaca mulatta
Source: Gene Ontology annotations
Aspect: biological process
Evidence codes: IBA biological aspect of ancestor

Genes annotated directly (1):
- SCT (secretin): involved in, IBA

GO term: positive regulation of somatostatin secretion
Any process that increases the rate, frequency, extent of the regulated release of somatostatin from secretory granules in the D cells of the pancreas.
Identifier: GO:0090274
Parent terms: is a regulation of somatostatin secretion; is a positive regulation of peptide hormone secretion
Regulates: positively regulates somatostatin secretion
